variegate porphyria pathway
Rattus norvegicus, Rat Genome Database Pathway Ontology annotations

One of several liver porphyrias, all resulting from alterations in the heme biosynthetic pathway. Here, the deficient enzyme is protoporphyrinogen oxidase.

Identifier: PW:0001785
Synonyms: porphyria variegata disease pathway; protocoproporphyria pathway; protoporphyrinogen oxidase deficiency pathway
Parent terms: is a hepatic porphyria pathway
Evidence codes: ISO sequence orthology

Genes annotated directly: ISO from SMPDB (14):
Alad, Alas1, Blvra, Cox10, Cox15, Cpox, Fech, Ftmt, Gusb, Hmbs, Hmox1, Ppox, Urod, Uros
